# regulation of phagocytosis

Organism: Dictyostelium discoideum
Source: Gene Ontology annotations
Aspect: biological process
Evidence codes: IEA electronic annotation; IMP mutant phenotype

Any process that modulates the frequency, rate or extent of phagocytosis, the process in which phagocytes engulf external particulate material.

Genes annotated directly (8):
- carA-1 (G-protein-coupled receptor): acts upstream of or within, IMP PMID:17905919
- carA-2 (G-protein-coupled receptor): acts upstream of or within, IMP PMID:17905919
- ChLim (LIM-type zinc finger-containing protein): involved in, IEA
- DDB_G0282055 (C2 domain-containing protein): involved in, IMP PMID:36524124
- DDB_G0287845 (hypothetical protein): acts upstream of or within, IMP PMID:27512991
- elmoA (engulfment and cell motility ELM family protein): acts upstream of or within, IMP PMID:18854143
- gacW (RhoGAP domain-containing protein): involved in, IMP PMID:35583107
- limF (LIM-type zinc finger-containing protein): involved in, IEA

Further genes annotated to more specific terms (27):
- abpE-2 (actin binding protein E)
- fcsB (fatty acyl-CoA synthetase)
- abpE-1 (actin binding protein E)
- ndrA (NDR family protein kinase)
- proA (profilin I)
- rab21 (Rab GTPase)
- gefB (Ras guanine nucleotide exchange factor)
- rasB (Ras GTPase)
- rheb (Ras GTPase)
- paxB (hypothetical protein)
- cshA (citrate synthase)
- rpkA (G-protein-coupled receptor family protein)
- DDB_G0280527 (RapGAP/RanGAP domain-containing protein)
- proB (profilin II)
- DDB_G0288977 (IQGAP-related protein)
- rapA (Ras GTPase)
- piaA (cytosolic regulator of adenylate cyclase)
- pkbA (AKT family protein kinase)
- lst8 (WD40 repeat-containing protein)
- myoK (class I myosin)
- ndkC-2 (NDP kinase)
- ndkC-1 (NDP kinase)
- pakB (PAKA subfamily protein kinase)
- rasS (Ras GTPase)
- drkD (DRK subfamily protein kinase)
- DDB_G0294557 (hypothetical protein)
- DDB_G0285969 (DJ-1/ThiJ/PfpI family protein)

Identifier: GO:0050764
Parent terms: is a regulation of endocytosis
Regulates: regulates phagocytosis
Child terms with annotated genes: negative regulation of phagocytosis (15); positive regulation of phagocytosis (14); regulation of phagocytosis, engulfment (2)
